Organism: Saccharomyces cerevisiae
Source: YeastEnrichr library GO Cellular Component 2018
Set type: genes annotated to a Gene Ontology cellular component

Genes (131):
AFB1, AGA1, AGA2, ATH1, BAR1, BGL2, BUD4, CCW12, CCW14, CDC11, CDC12, CDC3, CIS3, CRH1, CRR1, CTS1, CWP1, CWP2, DAN1, DAN4, DIA3, DSE2, DSE4, ECM33, EGT2,
EXG1, EXG2, FIG1, FIG2, FIT1, FIT2, FIT3, FLO1, FLO10, FLO5, FLO9, GAS1, GAS2, GAS3, GAS4, GAS5, HPF1, HSP150, JSN1, KNH1, KRE1, LDS1, LDS2, MCD4, MKC7,
NCA3, NCW2, NFG1, PAU1, PAU10, PAU11, PAU12, PAU13, PAU14, PAU15, PAU16, PAU17, PAU18, PAU19, PAU2, PAU20, PAU21, PAU22, PAU23, PAU24, PAU3, PAU4, PAU5, PAU6, PAU7,
PAU8, PAU9, PHO11, PHO12, PHO3, PHO5, PIR1, PIR3, PIR5, PLB2, PRY3, PST1, RAX2, RRT12, RRT8, SAG1, SCW10, SCW11, SCW4, SED1, SIM1, SPI1, SPO19, SPR1, SPR2,
SPR28, SPR3, SPS100, SPS2, SPS22, SRL1, SSA1, SSA2, SSP2, SUN4, SVS1, TDH1, TDH2, TDH3, TIP1, TIR1, TIR2, TIR3, TIR4, TOH1, TOS1, TOS6, UTH1, UTR2, YNL190W,
YPS1, YPS3, YPS5, YPS6, YPS7, ZPS1

Set: fungal-type cell wall (GO:0009277)
